# Ndufaf7

Organism: Mus musculus
Source: miEAA, miRTarBase mature

microRNAs (10):
- mmu-miR-129-1-3p
- mmu-miR-129-2-3p
- mmu-miR-1896
- mmu-miR-1971
- mmu-miR-1981-5p
- mmu-miR-3064-5p
- mmu-miR-3085-3p
- mmu-miR-3110-5p
- mmu-miR-5101
- mmu-miR-5125
